decreased t cell number
Mus musculus (genes given as human orthologs), Harmonizome dataset MPO Gene-Phenotype Associations

fewer than normal T cell numbers (Mammalian Phenotype Ontology, MP_0005018)

Link: http://www.informatics.jax.org/searches/Phat.cgi?id=MP:0005018
Set type: phenotype
Association: gene-phenotype associations from phenotyping studies of knockout mice
Measurement: association by various assays depending on phenotype

Genes (409):
LAT, WNT4, CUX1, RIGI, MARCHF1, PRKCQ, HLA-G, CD5, TRAF3, HCST, APC, IRF1, SEMA4D, CYLD, ARHGDIA, ITGAD, IL23A, PTPN2, TCF3, RASGRP1, TDP2, MYC, SEMA5B, CACNB4, TP53BP1,
CD83, ZNF175, NKX2-3, ETS1, RORC, PCSK1, BCL2L11, TCF7, FLT3LG, PPM1D, FAS, IKZF1, RNF8, TWSG1, ATM, ITGAL, HLA-DQA1, TAPBP, ELF4, IKBKG, ARID4A, IL2RG, KAZN, MAVS, NFKBIA,
HLA-A, DGKZ, ACP2, IL17RB, SAP130, LBR, MTOR, SELL, CCL25, SIRPA, MMP19, ITGA6, PLA2G10, ID2, RRAS2, TNFSF15, GIMAP1-GIMAP5, CD247, FLT3, LYST, ZEB1, MDM2, IL15RA, WTAP, ZAP70,
PNP, GPR83, RIPK1, HNRNPLL, RHBDF2, NLK, EP300, FBXO7, GALNT1, SP3, PTCRA, APEX2, CXCL16, ABCB1, ADA, ARL4D, ITPKB, STAT6, COMMD3-BMI1, CD4, HTRA2, IL2RB, PSME3, MIR155, IL7R,
BCL2, COL10A1, CLEC10A, CD3E, CCR7, IL21, CCR1, TOX, HRH1, LAIR1, FOXN1, BCL10, FOXP3, PCGF2, ST14, LRFN2, EWSR1, RNASE10, NHEJ1, ITK, VDR, MAPK3, NCKAP1L, CCR2, TACC3,
NOTCH1, ELK4, KLF13, ITFG2, CD3G, NPY1R, CD8B, NCR1, TESPA1, IRF8, BRAF, KMT2E, BCL2L1, CADM1, IL4R, ABL1, SGO1, PRKCH, CD1D, CTSV, P2RX5, SHCBP1, CTSD, KIT, CYBC1,
EBI3, SASH3, NBN, ICOS, ASXL1, PSMB9, CRIP3, TBX21, LCK, TCF12, KITLG, RASA3, DNTT, TGFB1, ZBTB16, NR3C1, XRCC5, JAG2, CD8A, PEDS1, DMTF1, BCL11A, ZBTB7B, IFITM1, DOCK8,
LIG4, ING1, JAK1, ARID5B, TRAF2, CYP27B1, CD274, CD70, CD5L, GFI1, CREBBP, NDST3, RASSF5, DIAPH1, CRLF2, TBK1, TAP1, AFF1, RELA, BCL6, CARD11, LTA, KIFAP3, NFKB1, MAP3K14,
SETMAR, BCL11B, PARL, ZNF335, KLRK1, IL36R, RFX5, ARHGDIB, GCLC, HR, B2M, ATF2, ARHGEF6, CHI3L1, HIVEP2, CCL5, NR1D2, RPL22, BCLAF1, SYTL1, IL17A, SIRT2, SPNS2, FOS, BACH2,
HIVEP3, BHLHE40, NFKB2, PAX1, KAT6A, DLL1, ITGAE, SCMH1, CD28, IL6, FADS1, STK17B, RHOH, SERPINI2, PDCD1, GPER1, TICAM1, WAS, FYB1, EOMES, RUNX1, ITGB7, CHST3, TXNIP, ARID5A,
MERTK, CCR9, IFNGR1, CDK6, TCIRG1, CCR6, ESR1, PGM3, CIITA, JAK3, ATP11C, GIMAP6, MSI2, CASP3, DNMT3B, KIAA1549L, LCP2, POU2AF1, MEFV, CTLA4, PDCD1LG2, CCND3, GRAP2, SPI1, MRC1,
NCAPH2, AIRE, INPP5D, GATA3, LEP, NLRC5, SPPL2A, CCR10, NFATC2IP, XRCC6, RNF168, IL21R, STK4, THEMIS, SGMS1, LAMA2, BATF, RASSF2, LGALS9B, TNF, CD84, SLC39A3, CORO1A, CD47, IL2,
MYB, CD69, GON4L, PIK3CG, STAT3, NFE2L2, PSMB10, KDELR1, SHARPIN, PATZ1, THBS1, PSMB11, IL7, IL6ST, CBFB, MCM4, HAX1, IL13, PLA2G6, CD3D, CD74, FYN, RAG2, DOCK2, PARVB,
HLA-DMA, SOCS1, SIAE, GPR15, KLHDC2, STAT5B, TMEM127, H2AX, CARMIL2, PBX1, RAD50, AP1G1, CACYBP, CYCS, CD40LG, SIRT6, RAG1, IRF2, MAML1, ITGA4, WIPF1, CD86, NUP98, IER3, SIT1,
PKNOX1, PPP3CB, E2F4, FLI1, SOX13, CD27, TNFSF13B, E2F1, WNT1, ITGAM, DEF6, SATB1, RUVBL2, NFATC1, CXCL10, RBBP7, DCBLD2, GABPA, IL5RA, DCLRE1C, IL15, IL1R1, RELB, HLA-DQB1, PRSS50,
SH2D1A, PTPRC, CXCR4, RUNX2, TAP2, BATF3, SGPL1, PRKDC, TPP2, ID3, IL17C, SYK, DCK, CXCR2, MGAT2, BMF, ST8SIA1, NOTCH3, B9D1, KMT5B, SIRT1, TRBV14, LEPR, BCL6B, CBL,
CCL19, MCL1, IL17F, VAV1, XCL1, IGHM, CD79A, IDO1, ZBTB1
